# GRIPAP1

Organism: Homo sapiens
Source: miEAA, NPInter mature

microRNAs (55):
hsa-miR-484 hsa-miR-3153 hsa-miR-143-3p hsa-miR-219a-1-3p hsa-miR-548d-3p hsa-miR-105-3p hsa-miR-548x-3p hsa-miR-3118 hsa-miR-186-3p hsa-miR-548w hsa-miR-659-3p hsa-miR-3121-3p hsa-miR-548j-5p hsa-miR-223-3p hsa-miR-329-3p hsa-miR-518c-3p hsa-miR-330-3p hsa-miR-548a-5p hsa-miR-571 hsa-miR-548h-5p hsa-miR-548b-3p hsa-miR-583 hsa-miR-520a-3p hsa-miR-922 hsa-miR-326
hsa-miR-142-3p hsa-miR-374b-3p hsa-miR-3179 hsa-miR-150-3p hsa-miR-4278 hsa-miR-525-3p hsa-miR-548c-3p hsa-miR-3166 hsa-miR-302d-3p hsa-miR-338-3p hsa-miR-1276 hsa-miR-324-3p hsa-miR-577 hsa-miR-3163 hsa-miR-641 hsa-miR-4770 hsa-miR-1324 hsa-miR-548i hsa-miR-559 hsa-miR-4259 hsa-miR-548n hsa-miR-362-3p hsa-miR-140-3p hsa-miR-4314 hsa-miR-3155a
hsa-miR-766-3p hsa-miR-374a-3p hsa-miR-6088 hsa-miR-1251-5p hsa-miR-593-3p
